Organism: Homo sapiens
Source: Harmonizome dataset GeneRIF Biological Term Annotations
Set type: biological term
Association: gene-biological term associations from literature-supported statements describing functions of genes
Measurement: association by literature curation

Genes (81):
GZMB, CDH1, PECAM1, CCR5, PRKCE, ITGAM, TNFRSF10B, S100A4, TTR, HAX1, HK1, SCRIB, MYOF, SRC, LOX, XIAP, SERPINE1, TGFB1, MMP2, SIRT3, PPID, CXCL12, TP53, GDF15, LTB4R2,
SERPINA1, CEACAM6, RB1, ADAMTS2, ANGPT2, YAP1, DCTN1, EPO, DAP3, HMGB1, ITGB1, IL6, AGER, SHARPIN, TJP2, MELTF, CDH13, CD44, RASA1, CCR2, MIA, EDN1, HK2, TJP1, ITGA5,
TWIST1, CCNA2, ACTN1, ACTN4, PKP3, LAMA4, CEACAM1, MMP14, RP1L1, GZMA, PTK2, BSG, PAX6, PDGFRB, NLGN1, SPINK5, CCND1, ERBB2, MET, COL2A1, IL10RA, MMP9, FBLN2, DSG3, CASP8,
SAT1, ITGAV, TWIST2, RHOA, HLA-B, CTNNB1

Set: detachment
